microRNA: gga-miR-1673
Species: Gallus gallus
Database: miRDB v6.0
Method: targets predicted by MirTarget, scored from 50 to 100; a score above 80 is most likely real

Predicted targets, score 80 to 90 (28):
- MCM6 (minichromosome maintenance complex component 6)
- TTPAL (alpha tocopherol transfer protein like)
- PPP1R8 (protein phosphatase 1 regulatory subunit 8)
- CAPN6 (calpain 6)
- CCSER1 (coiled-coil serine rich protein 1)
- LOC107049024 (protein TsetseEP-like)
- PAPPA (pappalysin 1)
- RCAN2 (regulator of calcineurin 2)
- CDKN2A (cyclin-dependent kinase inhibitor 2A (melanoma, p16, inhibits CDK4))
- LHPP (phospholysine phosphohistidine inorganic pyrophosphate phosphatase)
- PCBP3 (poly(rC) binding protein 3)
- LOC100859020 (rab9 effector protein with kelch motifs-like)
- LRAT (lecithin retinol acyltransferase (phosphatidylcholine--retinol O-acyltransferase))
- MYRIP (myosin VIIA and Rab interacting protein)
- DPF3 (double PHD fingers 3)
- CCDC191 (coiled-coil domain containing 191)
- FRZB (frizzled related protein)
- PTPRB (protein tyrosine phosphatase, receptor type B)
- LUC7L3 (LUC7 like 3 pre-mRNA splicing factor)
- UBQLN1 (ubiquilin 1)
- KLHL42 (kelch like family member 42)
- KCTD7 (potassium channel tetramerization domain containing 7)
- LOC415312 (uncharacterized LOC415312)
- STAC (SH3 and cysteine rich domain)
- TAGLN3 (transgelin 3)
- ATP6V0D2 (ATPase H+ transporting V0 subunit d2)
- LOC124416954 (heat shock 70 kDa protein 12A-like)
- MYO5A (myosin VA)

Predicted targets, score 90 to 100 (12):
CMC4 COL4A1 DTNBP1 E2F3 GDNF GNB1 HIVEP2 LRFN2 MRPL47 NMRAL1 SMAD9 STXBP3

Transcript models since retired from RefSeq, score 80 or more (24):
XM_004935375, XM_015276345, XM_015276349, XM_015276350, XM_015277074, XM_015277531, XM_015277532, XM_015277824, XM_015282943, XM_015282946, XM_015283195, XM_015283200, XM_015284199, XM_015284200, XM_015285552, XM_015285963, XM_015286922, XM_015286924, XM_015290266, XM_015297850, XM_015297851, XM_015300025, XM_015301352, XM_417811
